Organism: Homo sapiens
Source: Probes & Drugs

Targets (5):
- CAMK4 (calcium/calmodulin dependent protein kinase IV): inhibitor; biochemical pActivity 5.93
- CSNK1A1 (casein kinase 1 alpha 1): inhibitor; biochemical pActivity 5.59
- GSK3A (glycogen synthase kinase 3 alpha): biochemical pActivity 6.16
- GSK3B (glycogen synthase kinase 3 beta): biochemical pActivity 6.16
- RIOK2 (RIO kinase 2): inhibitor; biochemical pActivity 5.83

Compound: SB-361058
